Disease: Autosomal recessive lower motor neuron disease with childhood onset
Species: Homo sapiens
Database: Orphanet rare diseases and associated genes
Description: A rare, genetic, neuromuscular disease characterized by proximal muscle weakness with an early involvement of foot and hand muscles following normal motor development in early childhood, a rapidly progressive disease course leading to generalized areflexic tetraplegia with contractures, severe scoliosis, hyperlordosis, and progressive respiratory insufficiency leading to assisted ventilation. Cranial nerve functions are normal and tongue wasting and fasciculations are absent. Milder phenotype with a moderate generalized weakness and slower disease progress was reported.
Identifier: ORPHA:206580
Parent terms: is a Generalized bulbospinal muscular atrophy

Associated genes (1):
- PLEKHG5 (pleckstrin homology and RhoGEF domain containing G5): disease-causing germline mutation(s), PMID:17564964
